neuron intrinsic apoptotic signaling pathway in response to oxidative stress
Gallus gallus, Gene Ontology annotations

The series of molecular signals in which an intracellular signal is conveyed to trigger the apoptotic death of a neuron. The pathway is induced in response to oxidative stress, a state often resulting from exposure to high levels of reactive oxygen species, and ends when the execution phase of apoptosis is triggered.

Identifier: GO:0036480
Parent terms: is a intrinsic apoptotic signaling pathway in response to oxidative stress; part of neuron apoptotic process
Aspect: biological process
Evidence codes: IEA electronic annotation

Genes annotated directly (2):
- MAP3K5 (mitogen-activated protein kinase kinase kinase 5): involved in, IEA
- A0A8V0XAB0: involved in, IEA
